Organism: Xenopus laevis
Source: Alliance of Genome Resources disease annotations
Evidence codes: IEA electronic annotation

Associated genes (2):
- gnb3.S (guanine nucleotide binding protein (G protein), beta polypeptide 3 S homeolog): implicated via orthology, IEA based on GNB3 (Hsa)
- gnb3.L (guanine nucleotide binding protein (G protein), beta polypeptide 3 L homeolog): implicated via orthology, IEA based on GNB3 (Hsa)

Disease: congenital stationary night blindness 1H
A congenital stationary night blindness characterized by autosomal recessive inheritance that has material basis in homozygous or compound heterozygous mutation in the GNB3 gene on chromosome 12p13.
Identifier: DOID:0110866
Synonyms: congenital stationary night blindness type 1H; CSNB1H
Parent terms: is a congenital stationary night blindness; is a autosomal recessive disease
